positive regulation of icosanoid secretion
Mus musculus, Gene Ontology annotations

Any process that activates or increases the frequency, rate or extent of the controlled release of an icosanoid from a cell.

Identifier: GO:0032305
Synonyms: positive regulation of eicosanoid secretion; up regulation of icosanoid secretion; up-regulation of icosanoid secretion; upregulation of icosanoid secretion
Parent terms: is a regulation of icosanoid secretion; is a positive regulation of secretion; is a positive regulation of fatty acid transport
Regulates: positively regulates icosanoid secretion
Child terms with annotated genes: positive regulation of prostaglandin secretion (15); positive regulation of arachidonate secretion (8)
Aspect: biological process
Evidence codes: ISO sequence orthology

Genes annotated directly (1):
- Cyp4f15 (cytochrome P450, family 4, subfamily f, polypeptide 15): involved in, ISO

Further genes annotated to more specific terms (21):
Pla2r1, Mif, Mapk9, Tnfsf11, Sstr4, Pla2g3, Ntsr1, Hrh3, Oxt, Pla2g4a, Ptges, Pla2g10, P2ry2, Pla2g6, Avpr1b, Il1b, Map2k6, Tnfrsf11a, Edn1, Il1a, P2rx7
